Organism: Homo sapiens
Source: Human Phenotype Ontology gene annotations

Genes with this phenotype in their diseases (1):
- NLRP1 (NLR family pyrin domain containing 1): corneal intraepithelial dyskeratosis-palmoplantar hyperkeratosis-laryngeal dyskeratosis syndrome (OMIM:615225)

Phenotype: Cutaneous macular amyloidosis
A type of cutaneous amyloidosis that is characterized by hyperpigmented patches with indefinite margins composed of grayish brown macules, often with a reticulated or rippled appearance.
Identifier: HP:0032347
Synonyms: Macular amyloidosis
Parent terms: is a Cutaneous amyloidosis
